Organism: Mus musculus
Source: Gene Ontology annotations
Aspect: molecular function
Evidence codes: IBA biological aspect of ancestor; IDA direct assay; IEA electronic annotation; ISO sequence orthology; ISS sequence or structural similarity

Genes annotated directly (8):
- Atp8b1 (ATPase, class I, type 8B, member 1): enables, IDA PMID:20852622
- Gsdmd (gasdermin D): enables, IDA PMID:27383986
- Gsdme (gasdermin E): enables, IDA PMID:28459430; IEA; ISO
- Irgm1 (immunity-related GTPase family M member 1): enables, IDA PMID:19620982; ISO
- Mme (membrane metallo endopeptidase): enables, IEA; ISO
- Plekhn1 (pleckstrin homology domain containing N1): enables, IEA; ISS; IBA; ISO
- Rpe65 (retinal pigment epithelium 65): enables, ISS
- Ucp1 (uncoupling protein 1 (mitochondrial, proton carrier)): enables, ISS

Genes annotated directly: enables, ISO (4):
- Ckmt2 (creatine kinase, mitochondrial 2)
- Igtp (interferon gamma induced GTPase)
- Irgm2 (immunity-related GTPase family M member 2)
- Nme4 (NME/NM23 nucleoside diphosphate kinase 4)

Genes annotated directly: enables, ISS; IEA; ISO (4):
Opa1, Spata18, Stoml2, Uqcc3

GO term: cardiolipin binding
Binding to cardiolipin.
Identifier: GO:1901612
Parent terms: is a phosphatidylglycerol binding
